GO term: protein deubiquitination
Species: Candida parapsilosis CDC317
Database: Gene Ontology annotations
Description: The removal of one or more ubiquitin groups from a protein.
Identifier: GO:0016579
Synonyms: deubiquitination; protein deubiquitinylation; protein deubiquitylation
Parent terms: is a protein modification by small protein removal
Child terms with annotated genes: protein K11-linked deubiquitination (2); protein K63-linked deubiquitination (1); protein K48-linked deubiquitination (1)
Aspect: biological process
Evidence codes: IEA electronic annotation

Genes annotated directly: acts upstream of or within, IEA (7):
- CPAR2_108180 (putative ubiquitin-specific protease)
- CPAR2_211960 (ubiquitin-specific protease)
- CPAR2_407470 (ubiquitin-specific protease)
- DOA4 (ubiquitin-specific protease)
- DOT4 (ubiquitin-specific protease)
- UBP13 (ubiquitin-specific protease)
- YUH2 (Yuh2p)

Further genes annotated to more specific terms (1):
- CPAR2_407450 (ubiquitin-specific protease)
